Compound: PD137240
Species: Homo sapiens
Database: Probes & Drugs

Targets (6):
- CYP2C9 (cytochrome P450 family 2 subfamily C member 9): biochemical pActivity 5.43
- FGFR4 (fibroblast growth factor receptor 4): covalent; biochemical pActivity 8.52
- FGFR1 (fibroblast growth factor receptor 1): biochemical pActivity 5.07
- CYP2D6 (cytochrome P450 family 2 subfamily D member 6 (gene/pseudogene)): biochemical pActivity 4.46
- CYP2C19 (cytochrome P450 family 2 subfamily C member 19): biochemical pActivity 5.82
- CYP3A4 (cytochrome P450 family 3 subfamily A member 4): biochemical pActivity 5.16
